Organism: Homo sapiens
Source: DISEASES (Jensen lab), knowledge channel; confidence from 1 to 5

Genes annotated directly (1):
- SFRP4 (secreted frizzled related protein 4): confidence 5, MedlinePlus

Term: ICD10:Q785
